Stat5a (signal transducer and activator of transcription 5A) (part 7 of 7)
Mus musculus, UniBind robust binding sites

Method: ChIP-seq peaks with a well-placed motif match, within 1000 bases of a transcription start site; from most of the collection's experiments

Genes with a site, most supported first, continued:
Gm49757 Gm49404 Gm49736 Gm536 Tm4sf19 Lmln Gm15657 Kalrn E130310I04Rik ENSMUSG00000095160 ENSMUSG00000052192 Gm23080 Csta2 Cstdc6 Casr Gm49600 Stxbp5l Cfap91 Pla1a ENSMUSG00000097576 Gm15575 ENSMUSG00000098472 Gm19522 Tigit Ccdc80
Cd200 Cd200l1 Gm15640 Gm17900 Gm18694 Gm8824 Ccdc54 4930542D17Rik ENSMUSG00000022639 ENSMUSG00000116919 ENSMUSG00000102101 Abi3bp Tbc1d23 Dcbld2 ENSMUSG00000086827 St3gal6 ENSMUSG00000099074 Gm26019 Or5k8 Vgll3 Gm22797 Samsn1 Gm11146 Gm49589 4930478L05Rik
Jam2 ENSMUSG00000098604 ENSMUSG00000116556 Gm49572 Gm32865 Map3k7cl ENSMUSG00000116582 Gm49727 Synj1 Paxbp1 4931406G06Rik Mir6367 Smim11 Gm29805 ENSMUSG00000116964 ENSMUSG00000051297 Clic6 1810053B23Rik Gm49725 Cbr1 Ripply3 Gm31641 Erg Sh3bgr Mx1
ENSMUSG00000088269 Mir6964 Gm49221 Gm7043 Cldn20 Arid1b Gm29719 ENSMUSG00000096780 Gm49717 Tagap1 Rnaset2b Gm49721 Unc93a2 Fndc1 Tagap Cep43 Gm5491 Gm34684 Igf2r Mas1 Pnldc1 2700054A10Rik Tcte2 Gm49936 ENSMUSG00000116718
Gm18564 ENSMUSG00000093429 Zfp52 ENSMUSG00000099397 Gm49950 6330415G19Rik Gm49092 Cldn6 Gm53023 Flywch2 Prss41 Atp6v0c Bricd5 Syngr3 Gm50022 Tmem204 Cerox1 ENSMUSG00000117741 Metrn Mir3082 Rhbdl1 ENSMUSG00000049124 Arhgdig Gm50013 Hba-ps4
Gm17218 Gm50295 Gm26724 Gm10505 Smim29 ENSMUSG00000116884 Gm49741 ENSMUSG00000086485 Gm49802 Tcp11 Gm50238 Zfp523 ENSMUSG00000117171 Tead3 Tulp1 Srpk1 Mapk13 1700030A11Rik Rnf8 ENSMUSG00000098374 ENSMUSG00000117376 Gm50249 Tmprss3 Ubash3a Rsph1
Gm50455 Gm50000 Rrp1b ENSMUSG00000116414 Akap8l Cyp4f16 Cyp4f15 Marchf2 Kank3 ENSMUSG00000092512 AA388235 Ring1 Mir219a-1 Gm26940 Mir219c Slc39a7 Rxrb Gm20427 H2-Oa H2-DMb1 H2-Ab1 H2-Aa Atf6b Zbtb12 Vwa7
Gm23442 Aif1 H2-Q2 Gm52987 Gm20442 H2-T22 Gm6034 ENSMUSG00000092289 ENSMUSG00000092457 Trim39 Mog Gabbr1 ENSMUSG00000094884 Or14j4 ENSMUSG00000106106 9130008F23Rik Clic5 ENSMUSG00000089849 1600014C23Rik Lrrc73 Dlk2 Zfp318 Slc22a7 Gm5093 Ptk7
Trerf1 Taf8 Usp49 Frs3 Gm14871 Trem1 Trem3 Treml1 Tspo2 ENSMUSG00000117009 Gm20098 Gm5094 Gm27217 Gm6919 Adgre4 Zfp959 Plin4 Pspn Gm49888 Dennd1c Cd70 Vav1 Adgre1 Mir6420 Ppp4r1
Ankrd12 Gm47471 Ptprm ENSMUSG00000097154 Lpin2 Emilin2 Gm38220 Gm22858 Snord53 Lbh Gm9349 Spast Ltbp1 Crim1 ENSMUSG00000117648 Prkd3 Gm17315 Rmdn2 C230072F16Rik Slc8a1 Gm24240 ENSMUSG00000117442 Gm24492 Abcg5 Gm27178
Gm50011 C330024C12Rik Mcfd2 Gm30794 ENSMUSG00000117414 Gm50040 Nrxn1 ENSMUSG00000092549 ENSMUSG00000105064 ENSMUSG00000117582 ENSMUSG00000117395 Lyzl1 ENSMUSG00000080543 Mir1893 Npc1 Gm50063 ENSMUSG00000117573 Impact ENSMUSG00000117536 Gm50093 Gm50035 E430002N23Rik Dsc1 Rnf138 Klhl14
ENSMUSG00000086287 Rmp24 Slc39a6 Elp2 ENSMUSG00000089529 Gypc Mir6361 Kdm3b Gm50145 Snhg4 Spata24 Gm50318 ENSMUSG00000100320 Slc4a9 Dnd1 Pcdhga8 Gm37165 Pcdhga9 Gm26672 Pcdhga11 ENSMUSG00000103081 Hdac3 Rell2 Gm15334 Dpysl3
Ythdc2 ENSMUSG00000118002 ENSMUSG00000046487 ENSMUSG00000093158 Gm49975 Gm50086 Gm5095 Dmxl1 Hsd17b4 Gm27026 Sncaip Gm33732 Gm50366 Gm50283 C330018D20Rik Megf10 Gm50200 Gm26038 Gm19519 Slc12a2 Gm23270 Chsy3 ENSMUSG00000085977 Ppargc1b Pcyox1l
Htr4 Rps15-ps3 Gm50352 ENSMUSG00000118017 Gm50221 Gm50118 Ccbe1 Pmaip1 Afg3l2 ENSMUSG00000117891 Mc5r Ccdc68 4930503L19Rik Stard6 Elac1 Gm9925 Myo5b ENSMUSG00000076229 ENSMUSG00000117754 ENSMUSG00000094153 1700034B16Rik Zbtb7c Ier3ip1 ENSMUSG00000117732 Gm26014
F830208F22Rik Siglec15 Naa12 Txnl4a Gm47272 Galr1 Zfp516 Gm50419 ENSMUSG00000118225 ENSMUSG00000089744 Lrp5 Gm50375 Aldh3b3 Ptprcap Gm50251 Clcf1 ENSMUSG00000117873 Grk2 A930001C03Rik B4gat1 Gm50388 LOC132660285 Drap1 AI837181 Cdc42ep2
Sac3d1 Majin Cdc42bpg Pygm Gm50151 Gm14968 Mir5046 Gm53015 Catsperz Kcnk4 Plcb3 Rcor2 Slc22a8 Nxf1 Tmem223 ENSMUSG00000118261 Taf6l Ganab Gm50345 Fth1 Rab3il1 Best1 Dagla Ddb1 Tkfc
Cd5 Slc15a3 ENSMUSG00000118027 ENSMUSG00000101264 Ms4a1 Ms4a4b Ms4a6c Or10q3 Mir6994 Gm44859 Or4d11 Or4d10 Or5a21 Gm37997 Cep78 C130060C02Rik ENSMUSG00000118270 ENSMUSG00000053279 2410080I02Rik Cfap95 Entrep1 Gm18380 4931403E22Rik Vldlr Gm26942
Slc1a1 Gm50425 Cd274 Ranbp6 Gm50380 Dkk1 Prkg1 ENSMUSG00000114443 Asah2 ENSMUSG00000118168 Mir3970 Ifit2 Cep55 Lgi1 ENSMUSG00000118335 Cyp2c40 ENSMUSG00000117785 Dntt Tll2 4933411K16Rik ENSMUSG00000092871 ENSMUSG00000025194 Gm24400 4933403J19Rik Bloc1s2
Scd2 ENSMUSG00000117796 Ndufb8 Mrpl43 Twnk Gm6807 Npm3 Gm15491 Gm50196 Gm50306 Psd Gm50431 Calhm2 Gm50281 Gm26085 Cfap58 ENSMUSG00000118369 Gm50393 Gm16299 ENSMUSG00000118099 ENSMUSG00000067063 Afap1l2 ENSMUSG00000117871 Mir3086 Slc18a2
Gm29261 Rps12-ps3 Prlhr Nanos1 LOC118568411 Fam171a1 Acbd7 Gm13191 Gm37814 Gm23691 Bend7 ENSMUSG00000086670 Camk1d Gm37866 Gm13256 ENSMUSG00000025783 Atp5f1c Kin Gm13261 Gm37343 Gm26478 ENSMUSG00000083900 Gm36932 Gm37766 8030442B05Rik
Il2ra Cubn Gm37126 Mir511 ENSMUSG00000075525 ENSMUSG00000070271 ENSMUSG00000104106 Plxdc2 Nebl Gm13330 Gm25147 Gm13346 Gm24670 Gm13375 Gm13377 ENSMUSG00000083453 Apbb1ip ENSMUSG00000083796 Gm13387 Anapc2 Ssna1 Lrrc26 Grin1os Entpd2 ENSMUSG00000087612
Camsap1 ENSMUSG00000082357 Nacc2 Qsox2 Gpsm1 Gm20532 Dipk1b ENSMUSG00000082951 Vav2 Olfm1 Ppp1r26 Cel Gm13381 Ak8 Spaca9 Gm13393 ENSMUSG00000048316 Slc27a4 Cercam Endog Dolpp1 Gm14487 1700001O22Rik Fnbp1 Golga2
Dnm1 Eeig1 Ttc16 Ptrh1 Cfap157 Gm38299 Gm13537 Lmx1b ENSMUSG00000052951 Gm13448 Hc Gm35202 9030204H09Rik ENSMUSG00000081496 Ptgs1 Gpr21 Gm13556 Gm25081 Nek6 Olfml2a Scai Arhgap15 ENSMUSG00000098566 ENSMUSG00000099117 ENSMUSG00000098367
ENSMUSG00000098320 1700057H21Rik Gm13491 Rif1 Cacnb4 Rprm Galnt5 Ccdc148 Ly75 Pla2r1 ENSMUSG00000088340 Scn3a Gm13618 ENSMUSG00000088994 Gm37747 Spc25 Klhl23 Ubr3 Sp5 Erich2 Erich2os Metap1d Map3k20 Gm13708 ENSMUSG00000085015
Gm14426 Gm14427 ENSMUSG00000089015 ENSMUSG00000086813 Ttn Gm13726 Frzb Gm25420 ENSMUSG00000064193 Gm13684 ENSMUSG00000097187 Ube2l6 Slc43a3 ENSMUSG00000082574 ENSMUSG00000080873 C1qtnf4 Spi1 ENSMUSG00000075036 Mdk Mir6999 ENSMUSG00000083951 ENSMUSG00000086980 Prdm11 Tspan18 ENSMUSG00000075020
ENSMUSG00000085417 ENSMUSG00000085110 Gm13872 Gm13869 Ehf Caprin1 4930547E08Rik ENSMUSG00000076233 Cd59b Gm13870 Tcp11l1 Prrg4 Pax6 Dnajc24 BB218582 Bdnf ENSMUSG00000064779 Fibin Nutm1 ENSMUSG00000096764 Katnbl1 ENSMUSG00000085448 Actc1dt 3110099E03Rik Mir1951
Fsip1 Inafm2 Ccdc9b Phgr1 Ppp1r14d ENSMUSG00000081416 ENSMUSG00000081056 Vps39 Gm52968 Capn3 Haus2 Lrrc57 ENSMUSG00000065083 Epb42 Map1a Gm14978 Frmd5 Sema6d Myef2 ENSMUSG00000089480 Hdc Blvra Dusp2 Gm52974 Mall
Bub1 Acoxl ENSMUSG00000093203 Gm14009 Gm14027 F830045P16Rik Tmc2 1700020A23Rik ENSMUSG00000100963 Vps16 Pced1a Oxt Ddrgk1 ENSMUSG00000084694 Cenpb Smox Prnd Rassf2 Gm22245 Gm14062 Macrod2 ENSMUSG00000074763 Bfsp1 Dstn Snx5
Mgme1 Gm11759 Foxa2 Gm25866 Cst3 Gm38221 E130215H24Rik Entpd6 Nanp ENSMUSG00000087004 Scrt2 Cox4i2 Xkr7 Kif3b ENSMUSG00000079001 Dnmt3b ENSMUSG00000079000 a Dynlrb1 Ncoa6 Acss2os ENSMUSG00000085317 Sack1c Ergic3 Gm14252
Tgif2 5730471H19Rik ENSMUSG00000084113 D630003M21Rik Sack1d ENSMUSG00000094247 Mir7003 Hnf4aos Svs3a Mir7678 Eppin Wfdc16 Wfdc11 Dnttip1 Zswim1 Ncoa5 Trp53rka Slc2a10 Gm11461 ENSMUSG00000085129 ENSMUSG00000077698 Kcnb1 1110018N20Rik B4galt5 Gm11475
ENSMUSG00000087648 Adnp Bcas1 Cass4 ENSMUSG00000087442 Rab22a Ppp4r1l-ps ENSMUSG00000078872 Gm14403 Gm14326 Lsm14b Lama5 Mrgbp Ptk6 Srms Helz2 Rtel1 Abhd16b Zfp512b Il7 Gm16685 Gm18822 ENSMUSG00000103011 Fabp12 Gm38151
Ca1 Ca3 Ca2 ENSMUSG00000103912 ENSMUSG00000102699 Gm37979 Crh Hps3 Ect2 1700125G22Rik Tnfsf10 Slc2a2 Eif5a2 1700112D23Rik Gm38066 Gm38197 Gm38362 Lrrc31 ENSMUSG00000077559 Dnajc19 ENSMUSG00000106096 Pou5f1-rs11 Exosc9 Ccna2 Gm12534
Il21 Gm43822 Gm43820 ENSMUSG00000106441 Gm42751 ENSMUSG00000076385 ENSMUSG00000105360 Gm43538 ENSMUSG00000092891 1700017G19Rik ENSMUSG00000106000 Gm38166 ENSMUSG00000104491 Gm29741 Pcdh18 Gm37461 Gm38357 ENSMUSG00000104241 Ndufc1 Gm38000 Gm37465 Foxo1 Gm20402 Gm38034 Gm30173
Gm10293 Gm20750 Gm43804 Gm42607 4933417G07Rik ENSMUSG00000105452 Tm4sf4 Gm26671 Gm43730 P2ry12 Aadacl2fm3 Gm37589 Gm37488 B430305J03Rik Mme Gm34240 Plch1 Gm37037 ENSMUSG00000097968 ENSMUSG00000065245 Mlf1 Gm25919 4930402C01Rik ENSMUSG00000102677 Gm35584
Trim59 Gm17836 Gm25846 Lrrc77 ENSMUSG00000037096 Gm24150 6430573P05Rik Gucy1b1 ENSMUSG00000087902 Lrat Rbm46os Plrg1 Sfrp2 ENSMUSG00000103261 Tigd4 Gm42812 Rps3a1 Gm37933 Gm25039 Cd1d2 Lrrc71 Ntrk1 Sh2d2a Hdgf Nes
Naxe ENSMUSG00000096792 ENSMUSG00000078691 Rab25 ENSMUSG00000104333 1500004A13Rik ENSMUSG00000095712 ENSMUSG00000105204 Hcn3 Entrep3 ENSMUSG00000086718 Thbs3 Efna3 Dcst1 Pygo2 Kcnn3 Npr1 S100a2 S100a8 Sprr1a Lce6a Gm37245 Gm38411 Tdrkh ENSMUSG00000097515
Gm42463 Gm15264 Sema6c Gm128 Bnipl Gm43375 Plekho1 Gm43554 ENSMUSG00000095701 ENSMUSG00000097299 ENSMUSG00000097539 Itga10 Nudt17 Gm42782 Pdzk1 Cd160 Bcl9 Gm42508 Hmgcs2 ENSMUSG00000081919 Gm12400 Gm18982 Spag17 ENSMUSG00000083546 Gm42939
Gm43243 Gm42679 Tshb Gm43062 Gm25009 Gm10964 Gm43260 Gm43256 Magi3 ENSMUSG00000022187 Gm24223 Inka2 ENSMUSG00000000562 Gm53046 Ovgp1 Gm38253 Cd53 Or11i1 Gm35507 Kcna3 ENSMUSG00000098108 ENSMUSG00000106359 Gstm2 ENSMUSG00000087357 Gm12524
Amigo1 Gm12523 Gm22942 Cfap276 Gm43109 Cdc14a Gm26358 Gm42893 Gm42664 Gm10652 Tlcd4 4930432M17Rik Gm43158 Bcar3 Gm42994 Fnbp1l Pde5a Gm43285 Synpo2 Gm22713 Ndst3 Camk2d Gm43765 Gm43750 Gm43354
ENSMUSG00000106437 Pitx2 Cfi Col25a1 Gm43522 Gm43350 ENSMUSG00000106095 ENSMUSG00000104859 Gm42449 Gm22322 Npnt Mir1895 ENSMUSG00000097911 Gm43559 ENSMUSG00000104530 ENSMUSG00000076366 Gm43429 ENSMUSG00000104710 Bank1 Gm567 Gm4861 Dnajb14 Gm19708 1110002E22Rik Adh7
4930579F01Rik Adh6-ps1 Gm43724 ENSMUSG00000105923 Gm38006 Gm42705 Gm43447 Selenof Hs2st1 ENSMUSG00000064960 Gm43240 Col24a1 Ccn1 ENSMUSG00000097183 Mcoln2 4930555A03Rik Gm43185 Ak5 AI115009 Gm24395 Msh4 Cryz Tyw3 Tnni3k Cth
Wls Sdr16c6 Gm26436 Gm24337 ENSMUSG00000086052 Ca8 Ndufaf6 ENSMUSG00000084518 ENSMUSG00000080663 Triqk Lrrc69 Tmem64 Calb1 Mir6400 ENSMUSG00000084408 Ripk2 Parail Atp6v0d2 Fbxl4 ENSMUSG00000087316 Gm11933 Ankrd6 Pm20d2 Platr9 Gm12364
Nfx1 Aqp7 Aqp3 ENSMUSG00000087730 Gm24837 Myorg Gm12406 Cntfr Rpp25l Sigmar1 Atp8b5 Sit1 Gba2 Rgp1 Hrct1 Or13c7d Grhpr 1700055D18Rik Zbtb5 Frmpd1os Gm829 ENSMUSG00000098518 Tmeff1 Acnat2 Pgap4
Rnf20 Lexis1 Fktn n-R5s185 ENSMUSG00000082111 Dnajc25 ENSMUSG00000092345 Gm12529 E130308A19Rik Gm12543 Mup22 ENSMUSG00000094948 Mup-ps10 Mup16 ENSMUSG00000095532 Pole3 4933430I17Rik Mir455 Gm11751 ENSMUSG00000088367 ENSMUSG00000087540 ENSMUSG00000086293 ENSMUSG00000096801 Gm11413 Gm11415
Gm12421 Adamtsl1 Acer2 Hacd4 Ifna15 Gm13283 Gm49890 Gm12602 Mtap Gm12609 ENSMUSG00000085931 Tm2d1 ENSMUSG00000088548 ENSMUSG00000090718 I0C0044D17Rik Gm12702 Gm12793 Gm12718 Prkaa2 Gm12722 Ssbp3 Glis1 ENSMUSG00000092723 ENSMUSG00000028612 Gm25827
Mir761 Trabd2b Foxd2 Foxd2os Gm24045 Cyp4b1-ps2 Cyp4b1 Ptch2 ENSMUSG00000083507 Mpl Svbp Gm12898 Scmh1 ENSMUSG00000065409 ENSMUSG00000105585 Col9a2 Heyl Pabpc4 Mir6398 ENSMUSG00000054304 Inpp5b Mnmip1 Ago4 Zmym4 Sfpq
Trim62 Azin2 Tmem54 Sync Zbtb8a Zbtb8b Tssk3 Fam229a Marcksl1 Pum1 Matn1 Gm42321 Ptpru ENSMUSG00000083368 ENSMUSG00000083757 Rab42 Atp5if1 Gm12999 Xkr8 ENSMUSG00000087911 Ahdc1 Gpr3 Sfn Gm25270 Zpld2
Paqr7 Mir6403 Maco1 ENSMUSG00000086884 Gm12991 Stpg1 E2f2 Luzp1 Kdm1a Lactbl1 C1qc Gm13010 ENSMUSG00000085823 Pla2g2d Gm16287 ENSMUSG00000092909 Gm52956 ENSMUSG00000087943 Iffo2 Aldh4a1 Gm13031 Atp13a2 Crocc Slc25a34 Efhd2
4930455G09Rik Gm13053 Aadacl4 Dhrs3 Gm13224 Gm13230 ENSMUSG00000096864 LOC118568704 ENSMUSG00000094849 Ubiad1 Masp2 Ciroz Rpsa-ps12 Kif1b Tmem201 Gm13065 Gm13064 Gm13070 Gm53001 Slc2a5 ENSMUSG00000087094 Eno1 Hes2 Gpr153 ENSMUSG00000090057
A430005L14Rik Trp73os Megf6 Tnfrsf14 Tmem52 Mmp23 Agrn ENSMUSG00000096042 ENSMUSG00000093279 Mterf1a Wdr46-ps Mterf1b Gm43478 Speer1c Gm6455 ENSMUSG00000096846 Speer1f Gm6465 Sema3a Gm21083 Gm42451 Hgf Phtf2 Tmem60 Gsap
Gm43215 Lrrc17 Gm42951 Gm42509 Pus7 Nos3 Wdr86 Prkag2os1 Gm42585 Ube3c Garem2 3110082J24Rik Mapre3 Khk Gm9924 Mir3473e Gm43811 Plb1 ENSMUSG00000107277 Gm2420 Ctbp1 Uvssa ENSMUSG00000106896 Nsd2 Gm43459
Gm15513 Gm43457 Add1 Mir7036b Gm42867 Jakmip1 Msx1 Gm43762 Drd5 Gm15796 Gm43456 ENSMUSG00000107244 Gm16014 Gm36017 Gm43505 Gm7988 Gm10441 Tbc1d19 Gm15820 Pcdh7 4932441J04Rik Gm42482 Gm42478 Gm43237 ENSMUSG00000083100
Gm3716 Gm42565 Gm43627 Tmem156 Klhl5 Klb Gm43289 Gm42725 Ube2k Gm42728 Gm42646 1700126H18Rik ENSMUSG00000084544 Gm43282 Gm42733 Ociad2 ENSMUSG00000088210 Kit Kdr Gm42666 Spmap2l Spink2 Sult1b1 Slc4a4 Gc
Gm25758 Gm43449 Afm Pf4 Cxcl3 Parm1 Odaph Naaa Cxcl9 Cxcl10 Mir6415 Stbd1 ENSMUSG00000104955 Gm43144 Paqr3 Vamp9 Cds1 ENSMUSG00000104684 Ptpn13 Mir5619 Zfp951 Gbp10 Gm32921 ENSMUSG00000099061 Gm29464
Gm22557 Ephx4 Gm42902 Btbd8 ENSMUSG00000105188 Idua ENSMUSG00000072762 Ankle2 ENSMUSG00000104970 Pgam5 A630023P12Rik Ttc28 Gm43676 Cryba4 Tpst2 Gm42161 1700069L16Rik Sart3 Iscu ENSMUSG00000086302 Trpv4 4930519G04Rik Mlec Gm13829 Triap1
Gatc Gcn1 Rab35 1110006O24Rik Gm13842 ENSMUSG00000090728 C330018A13Rik Pebp1 Vsig10 ENSMUSG00000072688 Gm42550 Med13l Gm43785 Gm43274 ENSMUSG00000086847 Gm10390 Gm15690 Oas1g Trafd1 Gm42020 Adam1a Gm42878 Sh2b3 Gm43361 Atp2a2
Gm44574 Morn3 Rhof 4932422M17Rik Gm15857 Gm43813 Pitpnm2os2 Rilpl2 Tctn2 Ccdc92 Zfp664 Gm32585 Bri3bp Glt1d1 Nupr2 ENSMUSG00000107216 Gm6598 Gm42467 Gm43187 Gm28616 Castor2 Gm15627 Gtf2ird1 Gm42882 Eif4h
ENSMUSG00000072573 Cldn4 Cldn3 Abhd11os Vps37d ENSMUSG00000080473 Ccl24 Gm43091 Orai2 Sh2b2 ENSMUSG00000092402 Vgf Gm31160 Ufsp1 Mir8116 ENSMUSG00000106058 Ephb4 Nyap1 ENSMUSG00000106435 Cyp3a13 Azgp1 Gpc2 Stag3 Gm43720 Prkar1b
Sun1 Gper1 Chst12 Gm43703 Ttyh3 ENSMUSG00000084934 Papolb Fbxl18 ENSMUSG00000105714 BC030343 Zdhhc4 ENSMUSG00000089889 Gm43397 Grid2ip Kdelr2 Gm20635 Ocm ENSMUSG00000105150 Bri3 Baiap2l1 Dmrt1i Ptcd1 Cpsf4 Mtus2 Gm43152
ENSMUSG00000080002 Gm52977 Gm43597 ENSMUSG00000106692 Tfpi2 Col1a2 Gm43921 Glcci1 A430035B10Rik Gm43924 ENSMUSG00000085264 ENSMUSG00000098525 Gm43845 Kcnd2 Wnt16 ENSMUSG00000088885 Wasl Arf5 Pax4 Gm37978 Gm37940 Mir129-1 Gm43029 Rncr4 1700012C14Rik
Cpa2 ENSMUSG00000098260 Gm37728 Podxl Gm42895 ENSMUSG00000087613 Akr1b1 ENSMUSG00000060411 Gm14547 ENSMUSG00000080242 D630045J12Rik Zc3hav1l Hipk2 Gm23010 Parp12 4930599N23Rik Kdm7a Gm49041 Clec5a Trbv2 Trbv5 Trbv14 Trbv15 Trbv16 Trbv24
ENSMUSG00000104326 Trbj2-1 Trbj2-2 Trbj2-3 Trbj2-4 Trbj2-5 Trbj2-6 Trbd2 Fam131b 2010310C07Rik Cul1 ENSMUSG00000052241 Rpl31-ps7 Gm45738 Repin1 Gm44965 Zfp775 Gimap6 ENSMUSG00000107481 Gm44226 ENSMUSG00000098749 Hoxa9 ENSMUSG00000099248 ENSMUSG00000099270 ENSMUSG00000102373
Gm24355 ENSMUSG00000081872 ENSMUSG00000087670 Plekha8 Gm24230 Adcyap1r1 Vopp1 Gm43905 Gm44072 Hpgds ENSMUSG00000088832 Gm31520 Mad2l1 Gm25260 Gm44208 Gm9728 Igkv14-134-1 Igkv14-126-1 Igkv9-123 Igkv2-112 Igkv2-109 Thnsl2 Fabp1 Cd8b1 Gm26628
Tmem150a Ggcx Sh2d6 Gm20536 Gm38114 Kcmf1 Gm44286 Gm32591 Sema4f ENSMUSG00000108780 Vax2os ENSMUSG00000098591 ENSMUSG00000099263 Atp6v1b1 Paip2b Zfp638 Exoc6b Spr-ps1 Smyd5 ENSMUSG00000040078 Gm28720 Gm43936 Gm43904 Gm44388 Kbtbd12
Mgll Vmn1r-ps26 Cfap100 ENSMUSG00000093052 Gm45217 Fgd5 Gm15737 Nup50l Gm26175 Gm33201 Gm44044 Gm44169 Il5ra ENSMUSG00000100219 Cav3 Rad18 Srgap3 Gm44081 Gm43928 Gm44232 Gm44199 Gm43912 ENSMUSG00000108204 Mir7660 Gm43929
6820426E19Rik Gm9946 Gm29509 Csgalnact2 ENSMUSG00000107791 ENSMUSG00000089115 ENSMUSG00000095086 Il17ra Hdhd5 ENSMUSG00000093409 Gm44260 Bid Tuba8 Gm15856 Slc6a12 Gm43945 1700063H04Rik Slc2a3 Clec4d Clec4e 1700027F06Rik Gm16567 Gm20531 Lrrc23 P3h3
Ptms Chd4 Scnn1a Vwf Rad51ap1 9330179D12Rik ENSMUSG00000106843 Cracr2a Gm42811 ENSMUSG00000107060 Gm44371 Foxm1 Itfg2 Fkbp4 Gm10069 ENSMUSG00000030363 Clec2h Klrb1b Gm44511 Gm15987 ENSMUSG00000098359 Klrb1f ENSMUSG00000098268 Clec1a Olr1
Tmem52b Gm22362 Mansc1 Gm44238 Hebp1 ENSMUSG00000082691 Smco3 Art4 Slco1c1 Slco1a4 Gm7457 St8sia1 ENSMUSG00000087302 ENSMUSG00000072677 Sox5os3 ENSMUSG00000086731 Bcat1 Gm15499 Med21 Gm44270 Bmal2 Rep15 Pthlh Ccdc91 ENSMUSG00000072660
Gm17216 Dennd5b Bicd1 ENSMUSG00000094467 Oscar Cdc42ep5 Gm15494 Tnnt1 Ptprh Gm18973 Tmem86b Tmem150b Ube2s Gm44983 Sbk2 Zfp784 Gm20715 ENSMUSG00000109594 Kat6b-ps2 Sult2a8 Zc3h4 Gm24708 Slc1a5 Gng8 Ptgir
ENSMUSG00000108807 Apoc2l Apoe Gm44658 Ceacam19 Gm16184 Vmn1r-ps85 Lypd3 Gm4598 Grik5 Zfp526 ENSMUSG00000108518 Exosc5 Tgfb1 Gm29763 Cyp2s1 Gm46015 Cyp2a4 Gm42375 ENSMUSG00000108487 Gm50480 Mir3101 Gm44924 Ttc9b Zfp60
Zfp59 Fcgbp Eid2 Dll3 Supt5 1700028B04Rik Fbxo27 Sirt2 Nfkbib Lgals7 Ryr1 Fam98c ENSMUSG00000099098 Yif1b Wdr87 Catsperg2 Gm17199 Cox7a1 Gm26810 Hcst Aplp1 ENSMUSG00000109509 Igflr1 Dmkn Hamp2
Usf2 ENSMUSG00000097750 Scgb2b3 Wtip Uba2 Pdcd2l ENSMUSG00000108732 Gm12766 ENSMUSG00000086631 Gm44837 Gm12781 Chst8 Lrp3 Cep89 Faap24 Slc7a9 Zfp507 E130304I02Rik Gm30684 Pop4 Gm28453 Gm17983 ENSMUSG00000101153 Gm45078 Siglecl1
Klk10 Klk9 Klk6 Gm45173 Gm18905 Prr12 ENSMUSG00000110279 Dkkl1 Cd37 Gm23585 Tulp2 Gm45808 Dhdh Hsd17b14 Kcnj14 Emp3 ENSMUSG00000110060 Gm45628 Uevld Csrp3 E2f8 Gm42402 Gm7336 Gm45001 Atp10a
Gm44938 Ube3a ENSMUSG00000096893 Peg12 Tm2d3 Gm23042 Gm44752 Gm10974 Gm44609 4833412C05Rik Gm38584 Gm44946 ENSMUSG00000109028 Gm44809 ENSMUSG00000108427 Rgma Gm26176 Gm45004 Gm7580 Gm44695 Abhd2 ENSMUSG00000108387 Gm44639 Rlbp1 Gm37608
Gm44974 Anpep Gm44951 Man2a2 Nmb Gm45718 Slc28a1 Ndufs6b Ramac Gm45014 Mex3b ENSMUSG00000108861 Gm10610 Gm39043 ENSMUSG00000109163 Arnt2 Ctxnd1 2610206C17Rik Nox4 Gm25345 Rab38 Prss23 Me3 ENSMUSG00000092071 Gm45222
Sytl2 Gm45159 Gm45161 Gm15416 Gm44633 Aqp11 Gm44980 Wnt11 Dgat2 Gm45591 Klhl35 Gm44551 Or2at4 Gm44571 ENSMUSG00000099137 Plekhb1 P2ry6 Fchsd2 ENSMUSG00000093388 Gm8523 Rrm1 Gm8556 ENSMUSG00000109906 Or52b3 Or51r1
Or52i2 Gm45687 Or51a10 Or52d1 Trim12a Gm15133 Or52ac1 Usp17la Gm45331 Cavin3 Gm45667 Tpp1 Gm22372 Gm44857 Or2ag17 Gm44773 ENSMUSG00000049740 Akip1 ENSMUSG00000089306 Gm23100 1600010M07Rik B430319F04Rik Calca Insc Nucb2
Gm45084 Gm32766 Gm44652 Gm45236 Knop1 Iqck Acsm5 Acsm1 Mosmo ENSMUSG00000097343 Gm27991 Ndufab1 Gm44663 Aqp8 Il21r Mir7058 Gm45141 Atp2a1 ENSMUSG00000082922 Fimp1 AI467606 Sephs2 Gm44729 Gm45184 1700008J07Rik
ENSMUSG00000108402 Prss53 ENSMUSG00000108479 Fus ENSMUSG00000108696 Itgax Cox6a2 Nsmce4a Gm18600 Bub3 Cpxm2 Gm15677 ENSMUSG00000108858 ENSMUSG00000110282 Dock1 Mki67 Glrx3 Cfap46 Adam8 Scart1 Or12j2 Or12j3 Or12j4 ENSMUSG00000110169 Or13a22
Ifitm6 Pkp3 Eps8l2 Gm45416 Brsk2 Tnni2 Mrpl23 H19 Mir675 ENSMUSG00000098816 ENSMUSG00000099143 Tspan32 Cd81 R74862 Kcnq1 Gm28821 ENSMUSG00000099240 Gm37364 ENSMUSG00000101360 Tnfrsf26 E230032D23Rik Tnfrsf23 Gm44929 ENSMUSG00000096999 Insr
Fcer2a Vmn2r-ps89 Efnb2 ENSMUSG00000040467 Arglu1 Mir7654 Gm10217 ENSMUSG00000109258 3930402G23Rik ENSMUSG00000109029 Gm44716 Col4a1 Col4a2 Gm15348 Grtp1 ENSMUSG00000099338 Adprhl1 Tfdp1 Gas6 Kbtbd11 Gm37844 Mcph1 Thsd1 Slc25a15 1810012K16Rik
Polb Ap3m2 ENSMUSG00000054822 Ank1 Tm2d2 Gm24992 Ddhd2 Gm17484 Kcnu1 Fnta ENSMUSG00000109674 Unc5d Gm26978 Leprotl1 ENSMUSG00000109880 Dusp4 ENSMUSG00000109773 Gm16793 Cldn23 Gm30931 Gm45244 Cenpu Hmgb2 Gm45356 Galntl6
Gm45651 Hpf1 Nek1 Npy1r ENSMUSG00000110594 Lzts1 Armc6 Sugp2 Tmem59l Rex1bd Isyna1 Jund Gm3336 Ushbp1 Abhd8 Tmem221 Colgalt1 Mir6769b Unc13a ENSMUSG00000110462 ENSMUSG00000083922 Tmem38a ENSMUSG00000093276 F2rl3 Hmgxb4
Gm45899 Rbmxl1 Gm17072 Rnf150 Clgn Ptger1 Mir1668 Adgrl1 Il27ra Nanos3 Gm37352 Gm50464 Nfix Syce2 Best2 Gm25506 Cks1brt Vps35 Gm27168 Gm27016 Zfp423 Gm53040 Mir8110 Gm19935 ENSMUSG00000110138
Gm45332 Gapdh-ps16 ENSMUSG00000109669 Mir138-2 Herpud1 Cpne2 Polr2c Gm31224 Cfap20 Gm45854 4930513N10Rik ENSMUSG00000110661 Gm45892 Cmtm4 Dync1li2 ENSMUSG00000110630 Ces2e B3gnt9 Nol3 E2f4 ENSMUSG00000080021 Cenpt Nrn1l Mir7074 Dpep2
Dus2 Pla2g15 Vps4a Gm16208 ENSMUSG00000102271 Phlpp2 Gm17344 Mtss2 Gm22193 ENSMUSG00000076382 Mir1957b Ldhd Syce1l Adamts18 Vat1l Cdh13 Dnaaf1 Hsdl1 Cotl1 Gm18709 Foxc2 Gm37609 ENSMUSG00000097812 Piezo1 ENSMUSG00000110523
Gm45894 ENSMUSG00000064450 Mir7079 Gm4316 Spata2l Spire2 Mc1r Gm38092 Afg3l1 Rhou Mir1967 Fam89a Trim67 Sprtn Exoc8 Tsnax Kcnk1 Tarbp1 ENSMUSG00000074026 ENSMUSG00000110492 ENSMUSG00000075864 Gm10718 Gucy1a2 Gm47741 Mmp27
Mir5618 Gm45494 Arhgap42 Gm47564 Gm47321 Gm47319 Amotl1 ENSMUSG00000111085 Gm22579 Gm24339 ENSMUSG00000077506 Smco4 Deup1 Gm5119 Mir199a-1 Anln Gm10701 Eepd1 Jam3 ENSMUSG00000111673 Gm7244 ENSMUSG00000111468 Ets1 ENSMUSG00000053889 St3gal4
4930581F22Rik Cdon Pate10 Pate8 Ccdc15 Robo3 Or8c20 Or10d1c Or8g2 ENSMUSG00000111504 Sorl1 C1qtnf5 Gm47255 ENSMUSG00000110972 Abcg4 Gm48604 Hmbs Mir7085 Gm47232 Gm48719 Cd3e Gm48720 Gm47596 Mir7086 Lncbate3
Sik3 Apoc3 Apoa4 Gm47544 Nxpe2 Htr3a Ttc12 Ncam1 ENSMUSG00000110916 Tex12 Dlat Alg9 Gm25558 Layn Gm47828 Pou2af2 Rab39a Slc35f2 Dmxl2 Acsbg1 Dnaja4 Skic8 Chrna5 Tspan3 Gm37842
Cplx3 Arid3b Sema7a ENSMUSG00000097604 Ccdc33 4930461G14Rik Gm47271 Neo1 Hexa Celf6 Pkm Gm20275 Gm5122 4933433G08Rik Tle3 ENSMUSG00000074256 Paqr5 Calml4 Pias1 Gm24526 Gm48193 Aagab Iqch Uchl4 Gm17749
Gm16073 Pclaf Gm22657 Aph1b ENSMUSG00000074232 Aph1c Gm17098 M5C1000I18Rik Vps13c ENSMUSG00000086648 Lipc Myzap Gm38111 Gm37879 Zfp280d Gm27253 ENSMUSG00000104273 Gm37234 Gm20509 Khdc3 Tmod2 Gm38083 ENSMUSG00000111222 Gm47795 ENSMUSG00000087052
Gm17324 Gm47499 Filip1 ENSMUSG00000111827 Gm23748 ENSMUSG00000111839 Gm27216 Lca5 Gm39384 Gm29164 Gm48830 Gm47620 Nt5e ENSMUSG00000095772 Mthfs 4930524O08Rik Morf4l1 Tbc1d2b Gm22717 Zic1 Gm29139 Plod2 B430319G15Rik Dipk2a Pls1
Xrn1 Lrrc78 C430002N11Rik 4930422M22Rik Gm28087 Mras Dzip1l Gm37314 Ephb1 Ryk ENSMUSG00000084539 ENSMUSG00000085168 Gm37649 Tmem108 Uba5 Acad11 Mir135a-1 ENSMUSG00000086296 Iqcf1 6430571L13Rik Gnai2 Gm38134 Mst1 Rnf123 Usp4
1700102P08Rik Cimip7 Gm24259 Celsr3 Camp ENSMUSG00000098956 Mir6236 Gm42470 Myl3 Fam240a Ccrl2 Lrrfip2 Arpp21 Bcl2a1c Crtap Ccr4 ENSMUSG00000111398 Gm4668 Gm31410 Ctdspl Acaa1b Scn5a Gm26448 Snora62 Entpd3
Gm47068 1700020M21Rik Gm17157 Klhl40 Gm47108 Gm47111 Snrk Mir8106 Abhd5 Zkscan7 Cdcp1 Magix Gm14799 Porcn Tspan7 2010308F09Rik Nyx Gpr34 Gm9435 Mir221 Mir222 Gm23628 Araf Zfp300 ENSMUSG00000087586
Klhl13 Gm14523 Gm14560 Pgrmc1 Gm14549 Gm14541 Ube2a ENSMUSG00000080942 ENSMUSG00000080896 Gm16383 ENSMUSG00000082005 Thoc2 Sh2d1a Smarca1 Sash3 Zfp280c Gm15036 Frmd7 ENSMUSG00000086173 Phf6 Mir503hg ENSMUSG00000087365 Plac1 Rtl8a Rtl8b
Zfp449 Tm9sf5 Atp11c ENSMUSG00000089177 Tmem185a Mamld1 Cd99l2 ENSMUSG00000094123 Gm14684 Zfp275 Haus7 Bcap31 Abcd1 Idh3g Ssr4 Renbp Irak1 Mir718 Mir5132 Emd Atp6ap1 Plxna3 Fam3a Dxz4 Gm14706
Tbl1x ENSMUSG00000088278 Arx Klhl15 Zc4h2 Msn Heph Hsf3 Pdzd11 Kif4 ENSMUSG00000085314 Gm14902 Foxo4 Il2rg ENSMUSG00000092463 Med12 Gm50476 Rps4x Hdac8 Chic1 Xist ENSMUSG00000098825 ENSMUSG00000099287 Gm14875 Gm14893
Slc16a2 Mir672 Abcb7 Zdhhc15 Atrx Gm24622 ENSMUSG00000082939 Gm14882 Lpar4 P2ry10b Gm14835 ENSMUSG00000093916 Cldn34c1 ENSMUSG00000087983 Diaph2 Drp2 Timm8a1 Btk Armcx4 B230119M05Rik Armcx6 Mir7093 Nxf2 Nxf7 Arxes1
4930513O06Rik Serpina7 Dnaaf6 Nup62cl Tsc22d3 Mid2 Tmem164 Ammecr1 Pfkfb1 Gnl3l A230072E10Rik Hsd17b10 Tspyl2 Ubqln2 Kctd12b Sms Klhl34 Cdkl5 Rai2 Nhs Txlng Syap1 Ap1s2 Ca5b Vegfd
Gemin8 Ofd1 Trappc2 ENSMUSG00000087677 Prps2 Arhgap6 Asmt Uty
